SM3R.aa
Caenorhabditis elegans, Alliance of Genome Resources curated wild-type expression

post-embryonic cell of pedigree SM3R.aa

Identifier: WBbt:0007347
Parent terms: is a post-embryonic cell

Genes expressed here (1):
- dig-1 (Mesocentin): (Nematoda Life Stage, in situ reporter) PMID:16887823
